GO term: eye pigmentation
Species: Canis lupus familiaris
Database: Gene Ontology annotations
Description: Establishment of a pattern of pigment in the eye of an organism.
Identifier: GO:0048069
Parent terms: is a developmental pigmentation
Aspect: biological process
Evidence codes: IEA electronic annotation

Genes annotated directly: involved in, IEA (4):
TYR, ATP6AP2, DCT, HPS3
